Organism: Homo sapiens
Source: Harmonizome dataset GeneRIF Biological Term Annotations
Set type: biological term
Association: gene-biological term associations from literature-supported statements describing functions of genes
Measurement: association by literature curation

Genes (2406):
AAAS, ABCA1, ABCA3, ABCA4, ABCB1, ABCB4, ABCB6, ABCB9, ABCC1, ABCC11, ABCC4, ABCC5, ABCC8, ABCC9, ABCG2, ABCG8, ABL1, ABL2, ACADVL, ACAN, ACAT1, ACE, ACE2, ACHE, ACKR3,
ACLY, ACP1, ACTC1, ACTG1, ACTN3, ACTN4, ACVR2A, ACVRL1, ADA, ADAM10, ADAM28, ADAMTS1, ADAMTS13, ADAMTS4, ADAMTS5, ADAMTS9, ADCY2, ADCYAP1, ADCYAP1R1, ADD1, ADGRE5, ADGRG1, ADHFE1, ADIPOQ, ADIPOR1,
ADIPOR2, ADM, ADORA2A, ADRA1A, ADRA1B, ADRA2A, ADRA2B, ADRB1, ADRB2, ADRB3, ADSL, AGAP2, AGER, AGL, AGO2, AGPAT3, AGR3, AGT, AGTR1, AGTR2, AHI1, AHR, AIMP2, AIP, AIPL1,
AKR1B1, AKR1C3, AKT1, AKT2, ALB, ALCAM, ALDH1A2, ALDH1A3, ALDH2, ALDH3A1, ALDH3A2, ALDH5A1, ALDH6A1, ALDH7A1, ALK, ALKBH8, ALMS1, ALOX15, ALOX15B, ALOX5, ALOX5AP, ALPL, ALS2, AMBP, AMELX,
AMN, AMPD1, ANAPC7, ANG, ANGPT1, ANGPT2, ANGPTL3, ANK1, ANKH, ANKK1, ANKRD1, ANKRD30A, ANO1, ANO2, ANO5, ANPEP, ANXA1, ANXA2, ANXA3, ANXA5, ANXA7, AP3M1, APAF1, APBB1, APC,
APEX1, APLF, APLN, APOA1, APOA2, APOA4, APOA5, APOB, APOC3, APOE, APOH, APOL1, APOM, APP, AQP1, AQP2, AQP3, AQP4, AQP9, AR, ARF1, ARFGEF1, ARG1, ARG2, ARHGDIA,
ARHGEF2, ARHGEF7, ARID1A, ARL2, ARL6, ARMS2, ARNT, ARRB2, ARSG, AS3MT, ASAH2, ASB9, ASCL1, ASGR1, ASGR2, ASIP, ASL, ASPNAT, ASS1, ASXL1, ATF4, ATG16L1, ATG4A, ATM, ATP11B,
ATP12A, ATP13A2, ATP1A1, ATP1A2, ATP2B1, ATP2B3, ATP2C1, ATP5F1B, ATP6V0A2, ATP6V0A4, ATP7A, ATP7B, ATRX, ATXN2, ATXN3, ATXN7, ATXN8OS, AURKA, AURKB, AVP, AXIN2, AZGP1, B3GAT1, B3GLCT, BAAT,
BACE1, BACH1, BAG1, BAG6, BAK1, BAMBI, BAX, BBS10, BBS2, BCAR1, BCHE, BCL10, BCL2, BCL2L1, BCL3, BCL6, BCR, BCS1L, BDNF, BECN1, BEST1, BFSP2, BIN1, BIRC2, BIRC3,
BIRC5, BLMH, BLNK, BMP2, BMP4, BMP6, BMP7, BMPR2, BPI, BPIFA1, BRAF, BRAP, BRAT1, BRCA1, BRCA2, BRD2, BRD7, BSG, BST2, BUB1B, C1GALT1, C1QA, C1QBP, C1QTNF5, C2,
C3, C4A, C4B, C4BPA, C5AR2, C9orf72, CA9, CABP1, CACNA1A, CACNA1C, CACNA1F, CACNA1H, CACNA2D1, CACNB2, CACNB4, CADM1, CAGE1, CALHM1, CALM1, CALR, CAMP, CAMTA1, CAPG, CAPN10, CAPN3,
CAPRIN1, CAPZA1, CARD11, CASP14, CASP3, CASP5, CASP6, CASP7, CASP8, CASR, CAT, CAV1, CAV2, CAV3, CAVIN1, CAVIN3, CBL, CBS, CBX1, CBX3, CBX5, CC2D1A, CCL11, CCL2, CCL20,
CCL22, CCL3, CCL3L1, CCL4L1, CCL5, CCM2, CCNA2, CCNB1, CCNC, CCND1, CCND2, CCNDBP1, CCNE1, CCR2, CCR3, CCR4, CCR5, CCR7, CCR8, CCS, CD14, CD163, CD19, CD1A, CD1C,
CD1D, CD2, CD200, CD209, CD24, CD244, CD274, CD28, CD33, CD34, CD36, CD3G, CD4, CD40, CD40LG, CD44, CD46, CD47, CD5, CD55, CD59, CD68, CD7, CD79B, CD81,
CD82, CD86, CD8A, CD9, CD96, CD99, CDC27, CDC37, CDC45, CDC73, CDCP1, CDH1, CDH13, CDH17, CDK2, CDK4, CDK5, CDK5R1, CDK6, CDKL5, CDKN1A, CDKN1B, CDKN2A, CDKN2C, CDKN2D,
CDX2, CEACAM1, CEACAM5, CEBPA, CENPA, CERS3, CES2, CETN2, CETP, CFAP91, CFB, CFH, CFHR1, CFLAR, CFTR, CGA, CGB3, CGB5, CGGBP1, CHAT, CHD1L, CHD6, CHD7, CHEK1, CHEK2,
CHGA, CHGB, CHI3L1, CHL1, CHPF, CHPF2, CHRM2, CHRM3, CHRNA4, CHRNA5, CHRNA6, CHRNB2, CHST6, CHSY1, CHSY3, CIB1, CIC, CIITA, CLCN1, CLDN1, CLDN16, CLDN4, CLDN5, CLDN7, CLEC12A,
CLEC4M, CLIC1, CLIC4, CLN3, CLN6, CLOCK, CLU, CMA1, CNBP, CNR1, CNR2, CNTF, COCH, COL11A1, COL11A2, COL1A1, COL1A2, COL22A1, COL2A1, COL4A1, COL4A2, COL4A3, COL6A1, COL6A3, COL7A1,
COL8A2, COMT, COTL1, COX18, COX19, CP, CPB2, CPEB1, CPN1, CPS1, CPSF1, CPT1B, CPT2, CR1, CRADD, CRB2, CRBN, CREB1, CREBBP, CREM, CRH, CRHR1, CRHR2, CRISPLD2, CRK,
CRP, CRTC1, CRYAA, CRYBB2, CSF1, CSF2, CSH1, CSK, CSMD1, CSNK2A1, CSPG4, CSPG5, CST3, CST8, CSTB, CT45A1, CTAG1B, CTH, CTHRC1, CTLA4, CTNNA1, CTNNB1, CTNS, CTSB, CTSC,
CTSL, CTSS, CTSW, CTTN, CX3CL1, CX3CR1, CXCL1, CXCL10, CXCL11, CXCL12, CXCL5, CXCL8, CXCL9, CXCR1, CXCR3, CXCR4, CXCR6, CYB5A, CYB5R3, CYBA, CYBB, CYBRD1, CYGB, CYLD, CYP11A1,
CYP11B2, CYP17A1, CYP19A1, CYP1A1, CYP1B1, CYP21A1P, CYP21A2, CYP27A1, CYP2A13, CYP2C19, CYP2C9, CYP2D6, CYP2E1, CYP2J2, CYP3A4, CYP4F2, CYP7A1, CYSLTR1, CYTH2, DAB1, DAB2IP, DAO, DAOA, DAPK1, DAZL,
DBH, DCAF17, DCC, DCD, DCN, DDAH1, DDR1, DDX11, DDX3X, DDX3Y, DEFB1, DEFB103B, DEFB4A, DEK, DES, DHCR7, DHFR, DHX58, DIABLO, DIAPH1, DICER1, DIO2, DIRAS3, DISC1, DKK3,
DLC1, DLG1, DLL3, DMBT1, DMD, DNMT1, DNMT3A, DNMT3B, DOCK8, DPP9, DPYD, DPYSL5, DRD1, DRD2, DRD3, DRD4, DROSHA, DSG1, DSG3, DST, DTNBP1, DTX3L, DUOX1, DUOX2, DUX4L1,
DYNLL1, DYRK1A, DYSF, E2F1, EBAG9, ECE1, EDA, EDN1, EDN3, EDNRA, EDNRB, EED, EEF1A1, EFNA1, EFNB2, EGF, EGFR, EGLN1, EGR1, EHD3, EID1, EIF2AK2, EIF2B5, EIF4E, ELAC2,
ELANE, ELAVL1, ELK1, ELMO1, ELMO3, ELN, ELOVL4, EMILIN1, EML4, ENG, ENGASE, ENO1, ENO2, ENPP1, ENPP2, ENTPD1, ENTPD4, EP300, EPAS1, EPB41, EPB41L4A-AS1, EPB41L4B, EPCAM, EPHA1, EPHA2,
EPHA4, EPHB2, EPHX1, EPM2A, EPO, EPOR, EPS15, EPS8, ERAP1, ERBB2, ERBB3, ERBB4, ERCC1, ERCC2, ERCC4, ERG, ERO1B, ERVW-1, ESR1, ESR2, ETS1, ETV1, ETV6, EWSR1, EXOC2,
EXOC8, EXOSC3, EZH2, F10, F11, F11R, F12, F13A1, F13B, F2, F2R, F2RL1, F2RL3, F3, F5, F7, F8, F9, FABP1, FABP2, FADD, FAM20A, FAM3A, FAS, FASLG,
FASN, FBL, FBLIM1, FBLN1, FBLN2, FBN1, FBP1, FBXW7, FBXW8, FCAR, FCER2, FCGR3A, FCGR3B, FCGRT, FCN1, FCN2, FDX1, FECH, FFAR4, FGA, FGB, FGD2, FGF1, FGF14, FGF2,
FGF23, FGF7, FGFR1, FGFR3, FGG, FH, FHIT, FHL1, FHL2, FIZ1, FKBP1A, FKBP1B, FKBP5, FLG, FLII, FLNA, FLNC, FLOT2, FLT1, FLT3, FLT4, FLVCR1, FMO3, FMR1, FOLH1,
FOLR1, FOLR2, FOS, FOSL2, FOXA1, FOXC1, FOXE1, FOXI1, FOXL2, FOXO1, FOXO3, FOXP1, FOXP3, FPR1, FPR2, FREM2, FRG2, FRZB, FSHR, FST, FSTL3, FTH1, FTMT, FTO, FUS,
FUT3, FZD6, G6PC3, G6PD, GAA, GABARAP, GABBR1, GABBR2, GABRA1, GABRA2, GABRB3, GABRG1, GABRG2, GABRG3, GAD1, GAD2, GADD45A, GADD45B, GAL, GALNS, GALNT1, GALNT3, GALT, GAPDH, GAPDHS,
GARS1, GAS1, GAS6, GAST, GATA1, GATA3, GATA4, GATA5, GBA1, GBP1, GBP2, GC, GCG, GCH1, GCLC, GCLM, GDF15, GDF3, GDF5, GDNF, GFAP, GFRA1, GGT1, GH1, GHR,
GHRH, GHRHR, GHRL, GHSR, GJA1, GJA3, GJA8, GJB1, GJB2, GJD2, GLA, GLB1, GLI1, GLI2, GLIS3, GLMN, GLO1, GLP1R, GLRA3, GLRX2, GLRX3, GLS2, GMNN, GNAI3, GNAO1,
GNAQ, GNAS, GNB1L, GNB4, GNLY, GNRHR, GOLGA2, GP1BA, GP6, GPBAR1, GPC3, GPER1, GPI, GPR143, GPR17, GPR34, GPR39, GPR50, GPRC6A, GPSM1, GPT, GPX1, GPX4, GREM1, GRIA1,
GRIA2, GRIA3, GRIA4, GRIK1, GRIK3, GRIN2A, GRM1, GRM2, GRM3, GRM5, GRN, GSDMA, GSK3B, GSPT1, GSTA1, GSTA2, GSTM1, GSTP1, GSTT1, GSTZ1, GTF2A1, GUSB, GYPA, GYS1, GZMB,
GZMK, H19, H2AC20, H2AX, H2AZ1, H2BC26, H3-4, H3C14, H4C14, HABP2, HADHB, HAMP, HARS1, HAVCR1, HAX1, HBA1, HBA2, HBB, HBD, HBE1, HBEGF, HBG1, HCN4, HCRT, HCRTR1,
HDAC1, HDGF, HEBP1, HES1, HESX1, HEXB, HEY1, HEY2, HFE, HGF, HGFAC, HGS, HHEX, HIF1A, HIF1AN, HLA-A, HLA-B, HLA-C, HLA-DPB1, HLA-DQA1, HLA-DQB1, HLA-DRB1, HLA-DRB3, HLA-DRB4, HLA-E,
HLA-G, HMBS, HMGA1, HMGA2, HMGB1, HMGB2, HMGCR, HMOX1, HNF1A, HNF4A, HNRNPA1, HNRNPA2B1, HNRNPD, HNRNPF, HNRNPM, HOXA13, HOXB13, HOXB4, HP, HPGD, HPSE, HR, HRAS, HRH4, HS3ST2,
HSD11B2, HSD17B10, HSD17B3, HSP90AA1, HSP90AB1, HSPA1A, HSPA5, HSPA8, HSPA9, HSPB1, HSPB8, HSPD1, HTN1, HTR1A, HTR1B, HTR2A, HTR2A-AS1, HTR2B, HTR2C, HTR3A, HTR4, HTR6, HTRA1, HTRA2, HTT,
HUWE1, HYPK, IAPP, ICAM1, ICAM4, ICOS, ID1, IDE, IDH1, IDH2, IDO1, IFI16, IFIH1, IFIT1, IFITM5, IFN1@, IFNA1, IFNG, IFNGR1, IFNL3, IFT140, IGBP1, IGF1, IGF1R, IGF2,
IGF2BP2, IGFBP2, IGFBP3, IGH, IGHA1, IGHV3-21, IGL, IKBKB, IKBKE, IKZF1, IL10, IL12A, IL12B, IL12RB2, IL13, IL15, IL15RA, IL16, IL17A, IL17C, IL17F, IL17RB, IL18, IL18BP, IL1A,
IL1B, IL1RN, IL2, IL21, IL22, IL23R, IL27, IL2RA, IL2RG, IL31, IL32, IL33, IL33R, IL36A, IL3RA, IL4, IL4R, IL5, IL6, IL6R, IL6ST, IL7R, ILK, IMPA2, ING1,
INHA, INHBA, INHBB, INS, INSC, INSL3, INSR, INTS11, INTS9, IPO5, IRAG1, IRAK4, IRF1, IRF3, IRF4, IRF6, IRF7, ISYNA1, ITGA1, ITGA2, ITGA2B, ITGA4, ITGA5, ITGAM, ITGAV,
ITGAX, ITGB1, ITGB2, ITGB3, ITIH3, ITIH4, ITLN1, ITPA, ITPR3, IVL, JAG1, JAK2, JAM3, JAZF1, JUN, JUND, JUP, KARS1, KAT5, KCNA3, KCNA5, KCNC1, KCNC2, KCNC4, KCNE1,
KCNE4, KCNH2, KCNH5, KCNH6, KCNH7, KCNIP3, KCNJ1, KCNJ10, KCNJ18, KCNJ2, KCNJ5, KCNK16, KCNK9, KCNMA1, KCNN2, KCNN4, KCNQ1, KCNQ2, KCNQ4, KCNRG, KCNU1, KCNV2, KCTD12, KDM1A, KDM2A,
KDM5C, KDM6B, KDR, KIAA1549, KIF21A, KIF5B, KIR2DL2, KIR2DL5A, KIR2DS1, KIR2DS2, KIR2DS3, KIR2DS4, KIR2DS5, KIR3DL1, KISS1, KISS1R, KIT, KITLG, KL, KLC1, KLF14, KLF2, KLF4, KLHL7, KLK14,
KLK2, KLK3, KLK6, KLRB1, KLRK1, KMO, KMT2D, KNG1, KNL1, KPNA3, KRAS, KRIT1, KRT1, KRT10, KRT14, KRT19, KRT20, KRT5, KRT7, KRT8, KRTCAP2, L1CAM, L2HGDH, LAIR1, LAMB3,
LAMP1, LAMP2, LAMP3, LAPTM4B, LAT, LBP, LCA5, LCAT, LCE6A, LCK, LCN2, LCT, LDLR, LEF1, LEMD3, LEP, LEPQTL1, LEPR, LETM1, LGALS1, LGALS2, LGALS3, LHB, LHFPL1, LHFPL2,
LHFPL3, LHFPL4, LHFPL5, LHFPL6, LHX3, LHX4, LIF, LIFR, LINGO1, LIPC, LIPE, LIPG, LIPH, LIPI, LMAN1, LMNA, LMNB1, LMO1, LMO2, LMO3, LMX1B, LNPEP, LNX1, LORICRIN, LOXL1,
LPA, LPAR1, LPAR6, LPIN1, LRIG1, LRIG2, LRP4, LRP5, LRRC32, LRRK2, LTA, LTBP2, LTBR, LTF, LUM, LYN, LYST, LYZ, MAD2L1, MAD2L1BP, MAGEA1, MAGEA3, MAGEA4, MAGEC1, MAGEC2,
MAL, MALT1, MAML1, MAML2, MANBA, MAOA, MAOB, MAP2K1, MAP2K2, MAP2K4, MAP3K1, MAP3K5, MAPK1, MAPK14, MAPK3, MAPK7, MAPK8, MAPK8IP1, MAPK9, MAPT, MARCKS, MARS1, MASP1, MASP2, MASTL,
MAZ, MBL1P, MBL2, MBNL1, MBOAT4, MC1R, MC4R, MCFD2, MCM10, MCM2, MCM3, MCM7, MCOLN1, MCTP2, MCTS1, MDC1, MDH1, MDK, MDM2, ME2, MEAF6, MECP2, MED12, MEF2C, MEFV,
MEG3, MEN1, MEP1A, MERTK, MET, MFAP2, MFN2, MFRP, MGARP, MGLL, MGMT, MIA, MIA3, MICA, MICB, MIF, MIR107, MIR124-1, MIR127, MIR134, MIR146A, MIR149, MIR153-1, MIR155, MIR15A,
MIR16-1, MIR181A1HG, MIR181B1, MIR182, MIR195, MIR196A2, MIR196B, MIR19A, MIR203A, MIR204, MIR205, MIR21, MIR214, MIR218-1, MIR221, MIR222, MIR223, MIR31, MIR34A, MIR34B, MIR34C, MIR362, MIR367, MIR375, MIR378A,
MIR494, MIR499A, MIR663A, MIR93, MKI67, MLF1, MLH1, MLH3, MMD2, MME, MMP1, MMP12, MMP13, MMP14, MMP2, MMP25, MMP26, MMP3, MMP7, MMP9, MOG, MOK, MORC3, MORF4L1, MPG,
MPL, MPO, MPZ, MRC2, MRE11, MSH2, MSH6, MSLN, MSN, MSRA, MST1, MSTN, MT-ND4, MT-ND5, MT-ND6, MT-TI, MT-TM, MT2A, MTAP, MTHFR, MTM1, MTOR, MTR, MTTP, MTUS1,
MUC1, MUC16, MUC2, MUC4, MUC5AC, MUC5B, MUC7, MUSK, MUTYH, MYBBP1A, MYBPC1, MYC, MYCBP, MYCN, MYD88, MYH9, MYO1B, MYO5A, MYO5B, MYO6, MYOD1, MYRIP, MYT1, MYT1L, N4BP2,
NAIP, NAMPT, NANOG, NANOS2, NASP, NAT1, NAT2, NBN, NCK1, NCOA3, NCOA7, NCOR1, NCOR2, NCR2, NDE1, NDN, NDRG1, NDRG2, NDUFAF2, NEDD4, NEDD8, NEK1, NES, NEU1, NEU2,
NEU3, NEWENTRY, NF1, NF2, NFASC, NFAT5, NFATC2, NFE2L2, NFIA, NFKB1, NFKBIA, NFKBIL1, NGB, NGF, NGFR, NHERF1, NHLH2, NHLRC1, NIN, NIPBL, NKX2-5, NKX3-1, NLGN3, NLGN4X, NLRP3,
NLRP7, NME1, NNMT, NOA1, NOD1, NOD2, NODAL, NOL3, NONO, NOS1, NOS1AP, NOS2, NOS3, NOTCH1, NOTCH2, NOTCH3, NOTCH4, NOX1, NOX4, NOX5, NOXA1, NPAS3, NPC1, NPC1L1, NPHP1,
NPHS1, NPHS2, NPM1, NPPA, NPPB, NPPC, NPR1, NPSR1, NPTN, NPTX1, NPTX2, NPTXR, NPY, NPY2R, NR0B1, NR1H3, NR1H4, NR1I2, NR2F2, NR3C1, NR3C2, NR4A1, NR4A3, NR5A1, NR5A2,
NRAS, NRG1, NRXN1, NSFL1C, NTF3, NTF4, NTRK2, NTRK3, NTS, NTSR1, NUB1, NUCB2, NUCLEOLIN, NUDT2, NUMBL, NUP107, NUP133, NUP153, NUP214, NUP98, OCA2, OCLN, OCRL, ODC1, OGFR,
OGG1, OIT3, OLR1, OPA1, OPRM1, OPTN, OR1D2, ORAI1, ORM1, ORM2, OSBPL2, OSBPL3, OSM, OSMR, OSR1, OTOG, OTOGL, OTX2, OXTR, P2RX3, P2RX4, P2RX7, P2RY1, P2RY11, P2RY12,
PA2G4, PABPC1, PABPN1, PAEP, PAH, PAK1, PAK4, PALB2, PANX1, PAPPA, PARK7, PARP1, PARP14, PARP9, PAX3, PAX6, PAX8, PAX9, PCDH11X, PCDH11Y, PCID2, PCK1, PCNA, PCOLCE2, PCSK1,
PCSK9, PDCD1, PDCD4, PDCD6, PDE10A, PDE3B, PDE4B, PDE4D, PDGFB, PDGFD, PDGFRA, PDGFRB, PDK4, PDLIM1, PDLIM5, PDPN, PDX1, PDYN, PEBP1, PEMT, PER2, PF4, PGC, PGF, PGM2,
PGR, PHB1, PHEX, PHF1, PHKA1, PHKA2, PHOX2B, PHPT1, PI3, PI4K2A, PI4KA, PIK3CA, PIK3CB, PIK3CD, PIKFYVE, PINK1, PIP4K2A, PITX1, PITX2, PITX3, PKN1, PKP2, PKP4, PLA2G10, PLA2G2D,
PLA2G4A, PLA2G5, PLA2G6, PLA2G7, PLA2R1, PLAG1, PLAT, PLAU, PLCB1, PLCG2, PLD1, PLD2, PLEKHA8, PLG, PLIN1, PLIN2, PLIN3, PLK1, PLN, PLOD3, PLTP, PML, PMM2, PMS2, PNKD,
PNLIPRP2, PNMT, PNOC, PNP, PNPLA2, PNPLA3, POLA1, POLG, POLR2M, POMC, PON1, POPDC1, POU3F2, POU5F1, PPARA, PPARG, PPARGC1A, PPFIA1, PPIA, PPID, PPM1A, PPP1R13L, PPP1R1B, PPP1R3A, PPP1R3D,
PPP1R8, PPP1R9B, PPP3CA, PPP3CB, PRAME, PRCP, PRDX1, PRDX3, PRDX5, PRF1, PRG2, PRG4, PRKACA, PRKCA, PRKCB, PRKCG, PRKCH, PRKN, PRKRA, PRL, PRLR, PRM1, PRM2, PRMT1, PRMT5,
PRMT7, PRNP, PROC, PROM1, PROP1, PROX1, PRPF31, PRRT2, PRSS3P2, PRSS8, PSAP, PSEN1, PSEN2, PSIP1, PSMA6, PSMA7, PSMB8, PSMD4, PSMD7, PSME3, PTAFR, PTBP2, PTCH1, PTEN, PTGDR,
PTGER2, PTGER3, PTGER4, PTGES, PTGIR, PTGS1, PTGS2, PTH, PTH1R, PTK2, PTK6, PTN, PTPN11, PTPN22, PTPN6, PTPRC, PTPRO, PTPRZ1, PTTG1, PTTG1IP, PUDP, PVR, PWAR5, PYY, PZP2P,
QARS, QRFP, QSOX1, QSOX2, RAB23, RAB25, RAB27A, RAB27B, RAB40AL, RAC1, RACK1, RAD51, RAD51AP2, RAD51C, RAE1, RAG1, RAG2, RAMP1, RANBP2, RANGRF, RAP1A, RAPGEF3, RAPGEF4, RARA, RARB,
RARG, RARRES2, RASA1, RASGRF1, RASGRF2, RASGRP2, RASSF1, RASSF5, RB1, RB1CC1, RBBP8, RBPJ, RDH5, RECQL, RECQL5, RELA, RELN, REN, REST, RET, RETN, REXO2, RFX1, RFX2, RGL2,
RGMA, RGS10, RGS18, RGS4, RHCE, RHD, RHO, RHOA, RHOF, RIGI, RIMS1, RIMS2, RIPK1, RIPK4, RIT1, RLN1, RLN2, RMND5A, RNASE2, RNASE3, RNF135, RNF168, ROBO1, ROCK1, ROR2,
RP1L1, RPE65, RPGR, RPH3A, RPL7, RPS19, RPS6KA3, RSPO1, RTN1, RTN4, RTN4R, RUNX1, RUNX1T1, RUNX2, RUNX3, RUVBL1, RUVBL2, RXFP1, RXFP2, RXRA, RYR1, RYR2, RYR3, S100A10, S100A16,
S100A2, S100A4, S100A6, S100A7, S100A9, S100B, S1PR1, S1PR3, SAA1, SACS, SAG, SAMD1, SAMHD1, SCARB1, SCG2, SCGB1A1, SCGB1D2, SCN10A, SCN11A, SCN1A, SCN4A, SCN5A, SCN9A, SCNN1B, SCTR,
SDC1, SDC4, SDHB, SDHC, SDHD, SEC61A1, SECTM1, SELE, SELENBP1, SELENOP, SELENOW, SELP, SELPLG, SEPTIN2, SERPINA1, SERPINA10, SERPINA12, SERPINA3, SERPINB2, SERPINB5, SERPINE1, SERPINF1, SERPINF2, SERPING1, SETBP1,
SF3B1, SFN, SFRP1, SFRP2, SFTPB, SFTPC, SFTPD, SGCG, SGK1, SGTA, SH2B2, SH2D2A, SH2D3C, SH3BGRL, SH3RF3, SH3TC2, SHANK2, SHANK3, SHBG, SHC1, SHH, SHMT1, SHMT2, SHOX, SIGIRR,
SIGMAR1, SIK1, SIRPA, SIRT1, SIRT3, SIRT4, SLAMF1, SLC10A1, SLC11A1, SLC12A2, SLC13A3, SLC15A1, SLC16A2, SLC18A2, SLC19A1, SLC22A1, SLC22A11, SLC22A12, SLC22A5, SLC23A1, SLC25A1, SLC26A4, SLC2A1, SLC2A3, SLC2A4,
SLC2A9, SLC30A1, SLC30A3, SLC30A4, SLC30A5, SLC30A6, SLC30A7, SLC30A8, SLC39A6, SLC3A1, SLC40A1, SLC41A1, SLC43A2, SLC45A2, SLC46A1, SLC4A1, SLC4A11, SLC4A4, SLC4A7, SLC51A, SLC51B, SLC5A2, SLC5A5, SLC6A1, SLC6A19,
SLC6A2, SLC6A3, SLC6A4, SLC6A5, SLC6A8, SLC7A1, SLC7A9, SLCO1A2, SLCO1B1, SLCO1B3, SLCO2B1, SLIT2, SMAD2, SMAD4, SMAD7, SMARCA4, SMARCAL1, SMARCB1, SMN1, SMN2, SMO, SMOC1, SMPX, SMURF1, SNAI1,
SNAI2, SNAP25, SNCA, SNCG, SNIP1, SNRNP35, SNRPE, SNTA1, SOCS1, SOCS3, SOCS7, SOD1, SOD2, SOD3, SORL1, SOS1, SOST, SOX10, SOX2, SOX5, SOX9, SP1, SP3, SPACA3, SPAG9,
SPARC, SPART, SPATC1, SPEG, SPINK1, SPINT1, SPN, SPOCK1, SPOP, SPP1, SPR, SPRED2, SPRY2, SPTLC1, SQSTM1, SRC, SRD5A2, SRPK1, SRSF1, SRSF2, SRXN1, SRY, SS18, SST, SSTR1,
SSTR2, ST14, STARD13, STAT1, STAT3, STAT4, STAT5A, STAT5B, STAU1, STC1, STEAP1, STIM1, STK11, STK3, STK39, STMN1, STOML2, STON2, STS, STUB1, SULT1A1, SULT1A3, SULT2A1, SULT2B1, SUMF1,
SUMO1, SUMO3, SUMO4, SUOX, SUZ12, SYCP3, SYK, SYNJ1, SYP, SYT2, TAC1, TAC3, TACR1, TACR3, TAF12, TAF4, TALDO1, TARDBP, TAS1R3, TAS2R1, TAS2R16, TBK1, TBP, TBPL1, TBPL2,
TBX21, TBX5, TBXT, TCEA1, TCF3, TCF7, TCF7L2, TCL1A, TCOF1, TDRD7, TEAD4, TEK, TERC, TERT, TET2, TF, TFAM, TFAP2A, TFAP2B, TFAP2C, TFE3, TFEB, TFF1, TFF3, TFPI,
TFPI2, TFR2, TFRC, TGFB1, TGFB2, TGFB3, TGFBI, TGFBR1, TGFBR2, TGM2, TGM3, TGOLN2, TGS1, TH, THAP1, THBD, THBS1, THBS2, THNSL2, THRB, THY1, TIA1, TIAL1, TICAM2, TIMP1,
TIMP2, TIMP3, TIMP4, TJP1, TJP2, TK2, TLE1, TLN1, TLR1, TLR2, TLR4, TLR5, TLR6, TLR7, TLR9, TLX3, TMEM47, TMEM8B, TMOD3, TMPRSS2, TMSB10, TMSB4X, TNC, TNF, TNFAIP3,
TNFRSF10C, TNFRSF11A, TNFRSF11B, TNFRSF14, TNFRSF1A, TNFRSF1B, TNFRSF21, TNFRSF4, TNFRSF6B, TNFRSF8, TNFSF10, TNFSF11, TNFSF12, TNFSF14, TNFSF4, TNIP2, TNKS, TNNC1, TNNI2, TNNI3, TNNT2, TNRC6A, TNRC6C, TOMM40, TOP1,
TOP2A, TOP2B, TOPORS, TOR1A, TOX3, TP53, TP53BP2, TP63, TP73, TPH1, TPH2, TPM1, TPM2, TPM3, TPM4, TPO, TPT1, TRA, TRADD, TRAF1, TRAPPC2, TRD, TREM1, TREML4, TRG,
TRIB3, TRIM23, TRIM33, TRIM5, TRIM63, TRIO, TRIP11, TRMU, TRPC1, TRPM1, TRPM3, TRPM6, TRPM7, TRPV1, TRPV6, TSC1, TSC2, TSHR, TSLP, TSPO, TTK, TTN, TTR, TUBA1A, TUBB2B,
TUBG1, TUBGCP6, TWIST1, TWNK, TXN, TYMP, TYMS, TYR, TYRP1, U2AF1, UBB, UBE3A, UBE4B, UCA1, UCHL1, UCMA, UCN3, UCP1, UCP2, UGT1A, UGT1A1, UGT1A4, UGT1A9, UGT2B17, UGT2B7,
UHRF2, UMOD, UNC13A, UNC5C, USH2A, USP22, USP24, USP26, USP36, USP40, USP6, UTRN, UTS2R, UVRAG, VAMP3, VAMP7, VAMP8, VAPB, VAV2, VAV3, VCAM1, VCP, VDAC3, VDR, VEGFA,
VEGFB, VEGFC, VEGFD, VGF, VHL, VIM, VIP, VIPAS39, VKORC1, VLDLR, VPREB3, VPS33B, VTI1A, VTN, VTRNA2-1, VWF, WAS, WASHC5, WFDC2, WFS1, WNT2, WNT4, WNT8B, WRN, WT1,
WWOX, WWTR1, XBP1, XDH, XIAP, XPA, XPO1, XRCC1, XRCC2, XRCC3, XRCC4, XRCC5, XRCC6, XRN2, YBX1, YWHAE, YY1, ZBTB16, ZBTB34, ZC3H12A, ZC3H14, ZDHHC8, ZEB1, ZFP36, ZNF224,
ZNF510, ZNF782, ZNF804A, ZP1, ZP2, ZP3

Gene set: present
